3MC syndrome 1
Homo sapiens, Alliance of Genome Resources disease annotations

A 3MC syndrome that has material basis in autosomal recessive inheritance of homozygous mutation in the mannan binding lectin serine peptidase 1 gene (MASP1) on chromosome 3q27.

Identifier: DOID:0060575
Synonyms: 3MC1; craniosynostosis with lid anomalies; MASP1-RELATED CONDITION; MASP1-RELATED DISORDERS; Michels syndrome; oculopalatoskeletal syndrome
Parent terms: is a 3MC syndrome; is a craniosynostosis; is a Eye Abnormalities
Evidence codes: IAGP association of genotype and phenotype

Associated genes (1):
- MASP1 (MBL associated serine protease 1): implicated, IAGP
